Organism: Arabidopsis thaliana
Source: AGRIS AtRegNet

Confirmed direct targets, PMID 25533953 (2):
- IRX9 (Nucleotide-diphospho-sugar transferases superfamily protein)
- KNAT7 (homeobox knotted-like protein)

Transcription factor: DEAR3 (AT2G23340)
